Organism: Drosophila melanogaster
Source: FlyBase phenotype annotations (phenotypic class, or the anatomical structure affected)
Further genes annotated only to more specific terms: 699

Genes whose perturbation gives this phenotype (1):
- numb (numb): numb<1> (embryonic stage) PMID:39334829; numb<EY03840> (embryonic stage) PMID:39334829; numb<EY03852> (embryonic stage) PMID:39334829

Phenotype: PNS neuron
Any neuron that has its soma in the peripheral nervous system.
Identifier: FBbt:00059272
Synonyms: peripheral nervous system neuron
Parent terms: is a neuron
Child terms with annotated genes: multidendritic neuron (216); chordotonal neuron (50); olfactory receptor neuron (49); external sense organ sensory neuron (76); larval PNS neuron (191); adult PNS neuron (482)
